Organism: Homo sapiens
Source: miEAA, NPInter mature

microRNAs (70):
- hsa-miR-204-5p
- hsa-miR-99b-3p
- hsa-miR-1915-3p
- hsa-miR-183-3p
- hsa-miR-513b-5p
- hsa-miR-200a-3p
- hsa-miR-27a-3p
- hsa-miR-1256
- hsa-miR-3177-3p
- hsa-miR-582-3p
- hsa-miR-99a-3p
- hsa-miR-511-5p
- hsa-miR-506-3p
- hsa-miR-188-3p
- hsa-miR-651-5p
- hsa-miR-877-3p
- hsa-miR-324-3p
- hsa-miR-211-5p
- hsa-miR-5195-3p
- hsa-miR-3187-3p
- hsa-miR-1260a
- hsa-miR-135b-3p
- hsa-miR-1204
- hsa-miR-1179
- hsa-miR-1184
- hsa-miR-3157-5p
- hsa-miR-466
- hsa-miR-4325
- hsa-miR-3171
- hsa-miR-124-3p
- hsa-miR-4279
- hsa-miR-141-3p
- hsa-miR-622
- hsa-miR-934
- hsa-miR-542-3p
- hsa-miR-135a-5p
- hsa-miR-18a-3p
- hsa-miR-212-5p
- hsa-miR-4324
- hsa-miR-4264
- hsa-miR-1261
- hsa-miR-100-3p
- hsa-miR-624-3p
- hsa-miR-1267
- hsa-miR-1272
- hsa-miR-512-3p
- hsa-miR-138-1-3p
- hsa-miR-619-3p
- hsa-miR-379-3p
- hsa-miR-1260b
- hsa-miR-577
- hsa-miR-411-3p
- hsa-miR-653-5p
- hsa-miR-22-3p
- hsa-miR-380-3p
- hsa-miR-3149
- hsa-miR-1301-3p
- hsa-miR-371a-3p
- hsa-miR-18b-3p
- hsa-miR-145-3p
- hsa-miR-4329
- hsa-miR-1236-3p
- hsa-miR-520f-3p
- hsa-miR-2114-3p
- hsa-miR-96-3p
- hsa-miR-142-3p
- hsa-miR-128-3p
- hsa-miR-29b-1-5p
- hsa-miR-3681-3p
- hsa-miR-27b-3p

microRNA set: DBI
